# NUCLEAR OUTER MEMBRANE

Organism: Homo sapiens
Source: Enrichr library COMPARTMENTS Curated 2025
Set type: proteins located in a subcellular compartment
Resource: https://compartments.jensenlab.org/Search

Genes (21):
CLMN DHCR7 EMD ENO1 GHRHR GUCY2D GUCY2F ITPR3 ITPRIP KASH5 LRPPRC LTC4S PSEN1 PTGS2 RETSAT SMPD4 SYNE3 SYNE4 TMEM53 UGT2B28 ZNF547
